Organism: Danio rerio
Source: Alliance of Genome Resources disease annotations
Evidence codes: IEA electronic annotation; TAS traceable author statement

Associated genes (7):
- znf462 (zinc finger protein 462): implicated via orthology, IEA based on Zfp462 (Mmu)
- slc6a4b (solute carrier family 6 member 4b): implicated via orthology, IEA based on SLC6A4 (Hsa), SerT (Dme)
- gper1 (G protein-coupled estrogen receptor 1): marker via orthology, IEA based on GPER1 (Hsa)
- htr1ab (5-hydroxytryptamine receptor 1A b): implicated via orthology, IEA based on 5-HT1B (Dme)
- nr3c1 (nuclear receptor subfamily 3, group C, member 1 (glucocorticoid receptor)): implicated, TAS (s357) PMID:32194047
- htr1b (5-hydroxytryptamine receptor 1B): implicated via orthology, IEA based on HTR1B (Hsa)
- slc6a4a (solute carrier family 6 member 4a): implicated via orthology, IEA based on SLC6A4 (Hsa), SerT (Dme)

Disease: generalized anxiety disorder
An anxiety disorder that is characterized by long-lasting anxiety that is not focused on any one object or situation.
Identifier: DOID:14320
Parent terms: is a anxiety disorder
